Organism: Homo sapiens
Source: miEAA, GO Annotations indirect mature

microRNAs (50):
hsa-miR-1203, hsa-miR-1343-5p, hsa-miR-15b-5p, hsa-miR-1827, hsa-miR-203b-3p, hsa-miR-205-5p, hsa-miR-219b-3p, hsa-miR-24-3p, hsa-miR-25-5p, hsa-miR-27a-3p, hsa-miR-302f, hsa-miR-3140-5p, hsa-miR-3150a-3p, hsa-miR-3153, hsa-miR-3175, hsa-miR-335-5p, hsa-miR-342-3p, hsa-miR-3659, hsa-miR-3689d, hsa-miR-4649-3p, hsa-miR-4658, hsa-miR-4667-5p, hsa-miR-4668-5p, hsa-miR-4669, hsa-miR-4700-5p,
hsa-miR-4722-5p, hsa-miR-4731-5p, hsa-miR-4768-3p, hsa-miR-493-3p, hsa-miR-499a-3p, hsa-miR-499b-3p, hsa-miR-5589-5p, hsa-miR-5680, hsa-miR-574-5p, hsa-miR-582-3p, hsa-miR-582-5p, hsa-miR-590-3p, hsa-miR-658, hsa-miR-6733-5p, hsa-miR-6739-5p, hsa-miR-6763-5p, hsa-miR-6790-5p, hsa-miR-6808-5p, hsa-miR-6825-5p, hsa-miR-6851-5p, hsa-miR-6893-5p, hsa-miR-7158-3p, hsa-miR-8089, hsa-miR-939-5p, hsa-miR-940

microRNA set: negative regulation of late endosome to lysosome transport (GO:1902823)
